# Ankle1

Organism: Mus musculus
Source: miEAA, miRTarBase mature

microRNAs (6):
mmu-miR-466o-3p, mmu-miR-362-3p, mmu-miR-466f-3p, mmu-miR-466m-3p, mmu-miR-329-3p, mmu-miR-466i-3p
